protein homodimerization activity
Homo sapiens, Harmonizome dataset GO Molecular Function Annotations 2015

Interacting selectively and non-covalently with an identical protein to form a homodimer. (Gene Ontology, GO_0042803)

Link: http://amigo.geneontology.org/amigo/term/GO:0042803
Set type: molecular function

Genes (649):
AADAT, ABAT, ABCB10, ABCB9, ABCD1, ABCD2, ABCD3, ABCG1, ABCG2, ABCG4, ACAT1, ACCS, ACHE, ACOT7, ACP3, ACSL6, ACTN3, ACTN4, ACVR1, ADA2, ADAM10, ADD1, ADD2, ADH5, ADIPOQ,
ADRA2A, ADRA2C, ADRB2, ADRB3, ADSS1, AGXT, AIMP1, ALDH1A3, ALDH5A1, ALDH9A1, ALS2, AMBP, ANKS6, ANO1, ANO2, ANO6, ANXA1, ANXA6, ANXA9, AOC1, AOC3, APOA2, APOBEC3G, APOC2, APOE,
ARID3A, ASCL1, ASGR1, ASMT, ASNS, ATF3, ATG7, ATIC, ATP2A1, ATP5IF1, AXIN1, BAK1, BARD1, BAX, BCL2, BCL2A1, BCL2L1, BCL2L10, BCL2L2, BHLHA15, BHLHE22, BHLHE40, BHLHE41, BLOC1S6, BMPR1A,
BNIP3, BNIP3L, BOK, BST2, C16orf89, C1QB, CABP1, CACYBP, CADM1, CADM3, CALCOCO2, CAMK2A, CAMK2B, CAMK2D, CAMK2G, CARD8, CARD9, CARM1, CARS1, CASQ2, CAT, CAV2, CBLN1, CBX1, CBX5,
CCDC88A, CCL5, CCR2, CD2, CD247, CD4, CD8A, CDA, CDH13, CDSN, CEACAM1, CEACAM5, CEBPA, CEBPB, CEBPE, CENPF, CEP131, CEP43, CEP57, CER1, CHEK2, CHKA, CHMP1A, CHMP4A, CHMP4B,
CHMP4C, CHUK, CIDEA, CISD2, CITED1, CLCN3, CLEC2A, CLIC6, CLIP1, CLN6, CNOT9, COMMD1, COQ9, CORO1A, CPOX, CPQ, CR2, CREB3L3, CRP, CRYAB, CRYBA1, CRYBA2, CRYBB2, CRYL1, CRYM,
CSF1, CSF1R, CTBP1, CTSE, CUBN, CUL3, DAB2IP, DAPK3, DARS2, DCK, DDIT3, DGAT2, DGCR8, DGKD, DLK2, DMBX1, DMRT1, DMRT2, DMRT3, DMRTA1, DMRTA2, DMRTB1, DMRTC2, DNAAF19, DNM1L,
DNPH1, DPP4, DPY30, DPYD, DRD2, DROSHA, DSCAML1, DYNLL1, E2F8, ECE1, ECT2, EEA1, EIF2AK1, EMSY, ENG, ENO3, ENPP1, EPHX2, ERBB3, ERBB4, ERCC5, ERFE, ERN1, ERP29, EXO5,
EXT1, EXT2, FAP, FASN, FBLN5, FBXO4, FGFR1, FGFR1OP2, FGFR2, FKBP1A, FLNA, FLT3, FLT3LG, FOXP2, FOXP3, FOXP4, FZD4, FZD9, G6PD, GABPB2, GALE, GCA, GCH1, GDF6, GDF7,
GDNF, GGCT, GHR, GIMAP7, GIPC1, GJB1, GJC3, GLA, GLIPR2, GNPTG, GOLGA5, GOPC, GPD1, GPD1L, GPRASP3, GREM2, GRHPR, GRIK2, GRM6, GRPEL1, GRPEL2, GSS, GSTA4, GSTM1, GSTM2,
GSTM3, GSTM4, GSTZ1, GTF2A2, GUCY2F, GYPA, GYS2, GZMA, HAND1, HAND2, HELT, HES1, HEXB, HEYL, HHEX, HIF1AN, HLA-G, HLCS, HM13, HMGCL, HMGCR, HMGCS1, HMOX1, HNF4A, HOGA1,
HOMER2, HPGD, HPGDS, HPRT1, HPS4, HSD17B4, HSF2, HSP90AA1, HSPB6, ICE1, IDE, IDH1, IKBKB, IKBKG, IKZF2, IKZF3, IKZF4, IL12B, IL17F, IL6R, IL6ST, IMPA1, IMPA2, INHBB, IRAK1,
IRAK2, IRAK3, IRF3, IZUMO1, IZUMO3, JAM3, JAML, JCHAIN, JUP, KCNE2, KCNH2, KCNK3, KCNK9, KCNN2, KIT, KLHL7, KLRF2, KMT2A, KYAT1, KYAT3, KYNU, LCN2, LDB1, LGALS1, LHPP,
LILRB1, LRP4, LRP6, LRRC41, LRRFIP1, LRRK2, MAD2L1, MAFA, MAOB, MAP3K10, MAP3K11, MAP3K12, MAP3K13, MAP3K21, MAP3K5, MAP3K9, MAPK4, MASP1, MAX, MCL1, MFF, MGLL, MGST1, MID1, MID2,
MITD1, MIXL1, MLX, MLXIPL, MSH2, MSH3, MSH6, MTCL1, MTERF2, MTHFD1L, MTMR2, MTPAP, MTUS2, MUC13, MVD, MYCBP2, MYH9, MYO7A, MYO9B, MYOM1, MYOM3, MYPOP, MZF1, NACC2, NADK2,
NAGA, NAMPT, NAXE, NDP, NECTIN1, NECTIN2, NECTIN3, NFKB1, NFS1, NKX2-5, NLGN4X, NLRC4, NOD1, NOG, NOS2, NPM1, NPPC, NPR3, NR0B1, NR0B2, NR2C1, NR2F2, NR6A1, NRBP1, NTRK1,
NTRK2, NUDT16, NUDT16L1, NUDT21, ODC1, OLFM4, OLFML2A, OLIG2, OXA1L, OXCT1, P2RX4, P2RX7, PAFAH1B1, PAFAH1B2, PARK7, PAXX, PCYT1A, PDCD10, PDCD6, PDCD6IP, PDE2A, PDGFA, PDGFB, PDGFC, PDGFRA,
PDK2, PDXK, PEX11A, PEX11B, PEX7, PFKM, PGF, PHETA1, PHETA2, PKD2, PLCB1, PLD6, PLEK, PLEKHB1, PLOD1, PLVAP, PML, PON1, PON3, PRDM6, PRDX1, PRDX4, PRKG2, PRKRA, PRLR,
PRMT2, PRMT8, PRPS1, PRPS1L1, PRPS2, PRTFDC1, PSMD7, PSPH, PTGS2, PTPA, PTPRE, PTPRO, PTS, PVALB, PYCARD, PYGL, QDPR, QPRT, RAB11FIP2, RAB11FIP3, RAB11FIP4, RABEP1, RACK1, RAG1, RAP1GAP,
RBM11, RBM44, RCHY1, RENBP, RIPK2, RNASEH1, RNF17, RNF40, RNF8, ROPN1B, RPE, RPL7, RPS19, RRAGA, RXRB, S100A1, S100A10, S100A11, S100A13, S100A16, S100A5, S100A6, S100B, SBF2, SCARB1,
SDCBP, SDCBP2, SDS, SEPTIN12, SERPINF2, SETMAR, SFTPC, SH3GLB1, SHMT1, SLC11A1, SLC16A1, SLC22A1, SLC22A6, SLC27A1, SLC30A8, SLC34A1, SLC39A13, SLC4A1, SLC51A, SLC6A4, SLC8B1, SLC9A7, SLIT2, SLK, SMAD3,
SMAD4, SNF8, SNRPC, SNX6, SNX9, SOD1, SP1, SP100, SPATA24, SPPL2A, SPPL2B, SPPL2C, SPPL3, SQSTM1, SRF, SRGAP2, SRGAP2C, SRM, SRR, ST20, STAT1, STC2, STING1, STK10, STK25,
STK26, STK4, STOM, STUB1, SUDS3, SUMF1, SUPV3L1, SYNDIG1, SYNE1, SYT10, SYT14, SYT16, SYT6, TAP1, TARBP2, TARS1, TBC1D22A, TBX1, TBX15, TBX18, TCF3, TDG, TEF, TENM1, TENM3,
TENM4, TERF1, TERF2, TERT, TESC, TFAP2A, TFAP2B, TFAP2E, TFAP4, TGFB1, TGFB2, THRSP, TIMELESS, TIMM10, TIMM9, TIRAP, TKT, TMEM192, TNNC1, TOP2A, TOX3, TP53I3, TPD52, TPD52L1, TPR,
TREX1, TREX2, TRIM37, TRIM5, TRIM8, TRIM9, TRPM8, TSC2, TSG101, TWIST1, TYMS, TYR, TYRP1, TYW5, UGT1A1, UGT1A10, UGT1A3, UGT1A4, UGT1A6, UGT1A7, UGT1A8, UGT1A9, UPK1A, USF1, USF2,
USH1G, UXS1, VAPB, VEGFA, VEGFB, VEGFD, VIL1, VPS25, VPS4B, VWF, WRN, WWTR1, XCL1, XDH, XPA, XPNPEP1, YARS2, ZBTB1, ZBTB16, ZBTB38, ZBTB4, ZHX2, ZHX3, ZNF174
